MIS12/MIND type complex
Rattus norvegicus, Gene Ontology annotations

A multiprotein kinetochore subcomplex that binds to centromeric chromatin and forms part of the outer kinetochore. It helps to recruit outer kinetochore subunits that will bind to microtubules. In humans, it consists of MIS12, DSN1, NSL1 and PMF1.

Identifier: GO:0000444
Synonyms: MIND complex
Parent terms: is a outer kinetochore
Aspect: cellular component
Evidence codes: IBA biological aspect of ancestor; IEA electronic annotation; ISO sequence orthology; ISS sequence or structural similarity

Genes annotated directly (4):
- Dsn1 (DSN1 component of MIS12 kinetochore complex): part of, IEA; ISO
- Mis12 (MIS12 kinetochore complex component): part of, ISS; IBA; ISO
- Nsl1 (NSL1 component of MIS12 kinetochore complex): part of, ISO
- Pmf1 (polyamine-modulated factor 1): part of, IEA; IBA; ISO
